Organism: Homo sapiens
Source: ChEA3 tissue library, endocrine glands
Content: genes co-expressed with the factor in samples of this tissue

Co-expressed genes (300):
RP11-726G23.3, RP11-293F5.8, PA2G4P3, RP11-157L3.3, NOTCH2P1, OR10AF1P, FAM90A7, AP000438.4, RP11-497J7.4, RP11-476J6.1, RP11-272G22.3, RP11-309H21.4, RBM11P1, VN1R104P, RP11-446P9.1, MTND3P7, OR5BD1P, OR7E18P, AC152010.1, RP11-349A22.3, LLNLF-136C3.1, RP11-151M7.1, CTB-147N14.4, TRIM64C, CYLC1,
RP3-406C18.1, ARL2BPP10, OR51A4, RP11-497J7.1, RP11-768G3.1, SLC4A1APP2, OR4A17P, RP11-313I2.6, AC062016.3, RP11-90K18.1, RP11-292K15.2, RP11-846F4.11, RP11-45J1.1, TAAR2, RP4-666O22.3, SFTPA3P, KLF3P2, BOLA3P2, RP11-356M17.1, OR1E3, RP5-1125M8.3, OR10G1P, OR2Y1, KRTAP19-6, PRDX4P1,
AF238380.8, GU182353.1, MTND4P17, RP11-392L5.2, RP11-21I4.2, SSU72L2, RP11-332G1.1, TRGV11, OR6K6, RP11-455J15.1, MARK2P12, RP11-196D18.2, RP11-642E20.2, RP5-901A4.5, MTCO3P41, HMGN1P19, RP11-72M10.8, HNRNPDLP1, RP4-800O15.3, RP11-1033H12.3, RP11-193H5.9, ELOCP4, VN1R32P, XXBAC-BPG118E17.10, RP11-61K20.1,
RP11-355I22.8, OR6K4P, OR5BP1P, HMGB3P8, RP3-428A13.1, RP11-1137G4.4, TRAV8-7, RP11-402P6.2, RP11-379I19.2, RP11-474C8.3, OR7E97P, ARF1P1, LACTBL1, OR10Q1, TFAMP2, DLEC1P1, RP11-272P10.3, MTND6P8, RP11-68L18.2, BCAS2P3, KRTAP8-1, RP11-46D6.5, RP11-369K17.2, GMFBP1, RP13-213K19.1,
CYP4F44P, MTCO2P25, RP11-758I14.2, RPL23AP76, TCEAL4P1, MTCO3P17, RP11-118H4.3, HES3, RP11-737F10.1, AK6P1, OR5AP2, OR51A6P, RP11-274E7.1, MTCO1P54, RP5-1024G6.9, RP11-758B24.1, RP11-388E23.4, SIGLEC21P, GTF3AP6, USP9YP13, AC139712.1, RP4-710L4.2, SALL4P5, AC007967.3, OR5B10P,
OR6C75, MTND4P20, CALM1P2, TUBB1P1, RP11-464I4.1, RP11-632K21.7, RP11-548K12.12, CTD-2007F2.1, RP11-220H4.6, SERBP1P4, RARRES2P3, RP11-415I12.1, AC114783.1, ZNF736P6Y, BMP15, RP5-859I17.3, RP11-769N22.2, RP3-437C15.1, RP11-459D20.1, KLF8P1, RPL35AP22, RP11-510M2.4, RP11-986E7.2, OR5B19P, CTD-2151A2.3,
MTCO1P9, AC009477.7, MTND1P28, RP4-738P15.4, RP11-362A1.2, RP11-552J9.12, RP11-19P22.7, RP11-167P22.5, AC006130.4, RP11-285M22.2, RPS7P2, RP11-73E17.3, ZCCHC13, RP5-1193P9.4, KRTAP10-2, ANKRD60, RP1-48J14.1, RP11-368M16.8, RP11-642E20.5, FTH1P9, RP11-187E13.3, RP11-434J24.2, CCNYL3, LSP1P3, RP11-638O6.1,
AC124944.4, DEFB128, NUP210P1, CTD-2526A2.5, RBMY2AP, RBMY2CP, RBMY2DP, USP9YP32, USP9YP7, RP11-226F19.1, RP11-109G23.1, OR4N1P, OR5M8, CRYGC, IL9RP4, CBX1P5, RP11-368P15.1, SCP2D1, OR11G2, RP11-342M3.2, RP11-326K13.2, RP11-499O7.4, SSU72L6, PIGCP2, RP1-31B8.1,
RP11-395E19.4, FMO11P, RP11-12N13.2, USP17L10, CTD-2020P22.1, RP11-561G1.3, AP000435.3, RP11-72I18.1, RP4-724P12.1, FMO7P, RP3-419C19.3, KRT126P, AC002486.2, RP11-210L7.1, SRSF1P1, RP1-249C1.1, POTEB2, ARL2BPP8, OR6C5P, NEK4P3, RP11-311H10.7, RP11-561N12.8, FXYD6P2, SLC16A14P1, IMP3P1,
OR5L2, OR5D3, KATNBL1P4, NDUFA5P5, RP3-378P9.1, AC114755.3, OR52J3, RP11-359P18.6, RP11-123G9.1, RP11-397G17.1, GRPEL2P1, RP11-1059L18.1, RP11-60C6.6, RP11-12D5.6, MED15P8, CH507-254M2.6, PRYP5, AC092570.1, NUTF2P8, LL22NC03-22A12.12, RP11-226P1.1, CIMIP4, RP4-590F24.1, ABITRAMP1, RP11-793L10.1,
OR51F1, FTLP19, RP1-253B10.2, NMNAT1P4, CNN2P12, NF1P3, TRMT112P5, KRTAP22-2, AC068135.1, NDUFA5P1, AC114814.2, CNN2P11, HAUS8P1, OR7G15P, OR8K4P, RP11-1360M22.10, RP11-162D9.1, RP11-515C16.7, RP11-593F5.1, SRD5A1P1, SSX19P, RP11-510N19.3, IGLVIV-53, RP11-1113C11.2, UBFD1P1,
RP11-589M2.1, RP11-23J9.3, NEFLP1, MTND4LP19, RP11-738O11.12, MKNK2P1, CTD-2356P16.6, DEFA10P, USP17L12, OR10AK1P, RP11-500G9.1, AC007064.29, MRPS16P1, PPP1R1AP2, MTCO3P27, UBE2Q2P9, OR51C1, AC079199.2, SEPTIN14P24, MTND1P30, RP11-308N19.5, RP11-126M14.1, KRTAP13-1, RP11-103C3.2, OR6U2P

Transcription factor: FERD3L (Fer3 like bHLH transcription factor)
